GO term: ligase activity, forming phosphoric ester bonds
Species: Danio rerio
Database: Gene Ontology annotations
Description: Catalysis of the joining of two molecules, or two groups within a single molecule, via a phosphoric ester bond, with the concomitant hydrolysis of the diphosphate bond in ATP or a similar triphosphate.
Identifier: GO:0016886
Parent terms: is a ligase activity
Child terms with annotated genes: DNA ligase activity (2); RNA ligase activity (2)
Aspect: molecular function
Evidence codes: IEA electronic annotation

Genes annotated directly (1):
- rtcb (RNA 2',3'-cyclic phosphate and 5'-OH ligase): enables, IEA

Further genes annotated to more specific terms (3):
- lig1 (DNA ligase 1)
- rlig1 (RNA 5'-phosphate and 3'-OH ligase 1)
- lig3 (DNA ligase 3)
